intracellular distribution of mitochondria (GO:0048312)
Homo sapiens, miEAA, GO Annotations indirect mature

microRNAs (83):
- hsa-let-7a-2-3p
- hsa-let-7b-5p
- hsa-let-7g-3p
- hsa-miR-106b-5p
- hsa-miR-1207-3p
- hsa-miR-124-3p
- hsa-miR-1321
- hsa-miR-15a-5p
- hsa-miR-15b-5p
- hsa-miR-16-5p
- hsa-miR-17-5p
- hsa-miR-1909-3p
- hsa-miR-1915-5p
- hsa-miR-193a-3p
- hsa-miR-193b-3p
- hsa-miR-195-5p
- hsa-miR-205-5p
- hsa-miR-20a-5p
- hsa-miR-20b-5p
- hsa-miR-21-5p
- hsa-miR-2276-3p
- hsa-miR-25-3p
- hsa-miR-26b-5p
- hsa-miR-3125
- hsa-miR-3157-3p
- hsa-miR-3162-5p
- hsa-miR-3175
- hsa-miR-320a-3p
- hsa-miR-330-3p
- hsa-miR-335-5p
- hsa-miR-34c-5p
- hsa-miR-3677-5p
- hsa-miR-3916
- hsa-miR-3926
- hsa-miR-3928-3p
- hsa-miR-424-5p
- hsa-miR-4270
- hsa-miR-4312
- hsa-miR-4441
- hsa-miR-4527
- hsa-miR-4537
- hsa-miR-4739
- hsa-miR-4756-5p
- hsa-miR-4772-3p
- hsa-miR-4793-5p
- hsa-miR-4796-3p
- hsa-miR-484
- hsa-miR-497-5p
- hsa-miR-505-3p
- hsa-miR-518a-5p
- hsa-miR-519d-3p
- hsa-miR-520g-3p
- hsa-miR-520h
- hsa-miR-527
- hsa-miR-548q
- hsa-miR-548s
- hsa-miR-5589-5p
- hsa-miR-5702
- hsa-miR-582-3p
- hsa-miR-582-5p
- hsa-miR-6132
- hsa-miR-615-3p
- hsa-miR-6501-3p
- hsa-miR-6503-5p
- hsa-miR-6722-3p
- hsa-miR-6731-5p
- hsa-miR-6741-5p
- hsa-miR-6754-5p
- hsa-miR-6760-5p
- hsa-miR-6776-5p
- hsa-miR-6827-5p
- hsa-miR-6836-5p
- hsa-miR-6838-5p
- hsa-miR-6859-5p
- hsa-miR-6886-3p
- hsa-miR-744-5p
- hsa-miR-8063
- hsa-miR-8085
- hsa-miR-874-3p
- hsa-miR-885-3p
- hsa-miR-93-5p
- hsa-miR-938
- hsa-miR-98-5p
